GO term: dynein light intermediate chain binding
Species: Sus scrofa
Database: Gene Ontology annotations
Description: Binding to a light intermediate chain of the dynein complex.
Identifier: GO:0051959
Parent terms: is a protein binding
Aspect: molecular function
Evidence codes: IBA biological aspect of ancestor; IEA electronic annotation; ISS sequence or structural similarity

Genes annotated directly (3):
- BICD2 (BICD cargo adaptor 2): enables, IBA; IEA
- RAB11A (RAB11A, member RAS oncogene family): enables, ISS; IEA
- RILP (Rab interacting lysosomal protein): enables, IBA; IEA

Genes annotated directly: enables, IEA (11):
- A0A287AT10
- DNAH10 (dynein axonemal heavy chain 10)
- DNAH14 (dynein axonemal heavy chain 14)
- DNAH2 (dynein axonemal heavy chain 2)
- DNAH3 (dynein axonemal heavy chain 3)
- DNAH5 (dynein axonemal heavy chain 5)
- DNAH7 (dynein axonemal heavy chain 7)
- DNAH8 (dynein axonemal heavy chain 8)
- DYNC1H1 (dynein cytoplasmic 1 heavy chain 1)
- DYNC2H1 (dynein cytoplasmic 2 heavy chain 1)
- RAB11FIP3 (RAB11 family interacting protein 3)

Genes annotated directly: enables, IEA; IBA (6):
DNAH9, DNAH12, DNAH11, DNAH17, DNAH6, DNAH1

Genes annotated directly: enables, IBA (4):
- CCDC88A (coiled-coil domain containing 88A)
- CCDC88C (coiled-coil domain containing 88C)
- HOOK2 (hook microtubule tethering protein 2)
- HOOK3 (hook microtubule tethering protein 3)
